oxysterol binding
Canis lupus familiaris, Gene Ontology annotations

Binding to oxysterol, an oxidized form of cholesterol.

Identifier: GO:0008142
Parent terms: is a sterol binding
Aspect: molecular function
Evidence codes: IBA biological aspect of ancestor; IEA electronic annotation; ISS sequence or structural similarity

Genes annotated directly (2):
- CAV1 (caveolin 1): enables, ISS; IEA
- GPR183 (G protein-coupled receptor 183): enables, IEA; IBA

Genes annotated directly: enables, IEA (7):
A0A8I3PFS4 GAS1 GPR141 RORA RORC SMO VMA12
